# ectodermal cell differentiation (GO:0010668)

Organism: Homo sapiens
Source: miEAA, GO Annotations mature

microRNAs (1):
hsa-miR-145-5p
